Kinase: EPHB3 (EPH receptor B3)
Species: Homo sapiens
Database: KEA3, STRING library
Content: functional partners from STRING

Associated proteins (1426):
BUB1B-PAK6, ATXN2, MRAP, RGS8, DIP2A, SEMA6C, PLCH2, PDZD2, RIT1, AKT1, DOK1, KIF18B, STAT6, TNNT2, FGF22, ADGRG5, RHOG, SLC11A2, SLC17A7, FABP6, ROCK1, RRAS, APC, NOTCH1, NCKAP1L,
PTPN13, RXFP1, WNT5A, MPZL1, BAZ1B, ATN1, SLIT3, IGLL5, TRAF7, TPBG, GDAP1L1, ARF5, ARHGAP39, SLC7A7, FKBP1A, PIK3R2, BMP6, MPDZ, RASL10A, DOCK1, GIGYF1, PTPN11, CDH2, ELF2, AP1S2,
RAN, GIGYF2, RHBDL1, LNX2, FZD1, PPM1A, EFNA2, LRRC4, TCF7L1, LEF1, NR4A1, ATP13A5, NODAL, LRGUK, INHA, RGS19, VAPA, WNT5B, EFNA3, ARL17A, WNT3A, ALG1L2, EPHA10, PLXNB1, FKBP2,
NR2F2, RBPJ, LEFTY2, UAP1, RGS11, ITGB8, SHC3, PLCG1, MOSPD3, ALAS1, ZIC4, SCUBE1, ADAM19, SPTLC1, SETD4, HUNK, LRRC58, RAB2A, E2F1, ARL5C, YWHAH, TEK, PAG1, TJP3, MTA3,
USP32, RGS20, PPP6C, STAT2, TNS3, CYTIP, ANKRD53, TRIB2, FKBP4, YAP1, NR4A2, STAT5A, PTPRH, GEM, PTPRK, NGEF, AXIN2, NTF3, CASK, PPM1E, CPLANE2, EFNB3, NME8, H2AZ2, CHKB,
NRAS, KDR, TLR3, UBE2Z, ROBO3, CDK19, PECAM1, NEURL1B, CUL1, UBE2G1, CRB1, CNTN4, KDM6B, APP, CALB1, UFSP2, PLEKHA7, INS, PAK3, OGT, AGRN, NR2F1, PTK2, SLF1, ARHGEF15,
PTPRT, PLCB4, NAPB, EGR2, GRIP1, HRAS, PLCD4, HSP90AA1, SLITRK5, VAV1, PPP2R5D, KIF1C, DAB2IP, TRIB3, MAPK8, AMH, ARL10, ECT2L, RHOT2, PTK7, VCL, MYF6, GATA2, SLC5A1, CDC42SE2,
TAB1, SRPK1, PPP2R3A, STAT1, APLNR, SHH, SRC, LUM, NRXN1, UBE2R2, EBAG9, CHMP3, FXR2, SEMA4B, DOK3, RIT2, IGDCC3, PTPN14, MOSPD1, PKHD1L1, SEMA6B, CAMK2A, PTPRJ, FBN2, ZNF790,
NFASC, GLP1R, FAM174C, EFNA4, CNTRL, TSSK6, FOXA3, RAB4B, IGHV3-11, SAMSN1, NRARP, SLC30A8, WAS, SPARCL1, ZNF232, ARL4D, GDF10, SLC35B1, ZNF865, DUSP1, BMP15, FOXC2, BMP5, ANKS1A, BRD7,
FZD5, EIF4ENIF1, GPR149, INPP5J, INPP5E, FKBP10, AQP1, CPN2, EIF4G2, DNAJC6, RBM45, LRP8, CSNK2A1, SLK, PAK4, GLI2, GDF7, JUN, YES1, CDH17, RHOH, ROBO2, PTPRA, RAD51B, DVL2,
SEPTIN9, STAM2, INPP5K, RRAS2, RAP1GAP, TBKBP1, PARD6G, SEPTIN3, PTPRO, CSNK1G2, UBE2U, CLIP4, RTL3, FRAT1, RAB39B, MLX, GRIK3, PTPN2, MELK, ATP13A2, EPHB2, MAGI1, LDB2, PPP3CB, GBP4,
KALRN, PRKAA2, PARD6A, SSH3, TMEM64, PTN, KIF12, TTBK1, SEMA4F, MAPK4, SFRP2, ARL4A, PCDH17, WNT9B, DVL1, UBE2L3, SMAD3, CAMK2G, ATP13A3, PAX6, RASA1, RASD1, PALS2, PCDHA11, PLXND1,
UBE2B, LRRC4B, RRAD, SEMA3C, CLTCL1, PPP5C, PSEN2, PKP1, SEMA3D, NCSTN, CNKSR1, RAB25, TGFB1, NRP1, FKBP6, ATP2B2, TNFRSF11B, GDF6, TRIM23, GRAPL, GFI1, RABGEF1, GATA3, RGS6, NLGN1,
MAPK14, FOS, AXIN1, VAX1, NRXN3, CSNK1G3, WNT2, NES, UBE3B, FGF12, RHOBTB3, NFKBIA, MAPK12, RGS7, CBLN2, NBEA, WNT16, LGR4, MAP3K6, CRKL, LPAR1, FGF2, APC2, PKLR, FOXD1,
GNA13, UBE2N, PICK1, FKBP8, GOPC, ANKDD1A, APOA4, RGS16, RNF43, SNCA, GDF5, TRAP1, REM1, ZNF768, RESP18, PPM1N, CSNK2B, EGFR, TP53RK, ARL14, ANK2, EFNA1, FKBP15, OMG, PIM3,
GAK, IL16, FKBP3, RND3, EPHA5, CDK13, RAP2B, SFN, ARL9, OCRL, PLCB1, SMARCE1, ANK1, HNF4A, GREM2, SPINK4, RASL11B, UAP1L1, PTPN4, MYC, DCLK1, KCNJ18, PIM1, FYN, CUL2,
CD82, PPP3CA, SMAD4, VLDLR, ATP1A1, EBF4, SEMA4D, CSNK1D, CALB2, ZFAND4, SOD3, RHOU, LRRC7, CNTN3, GRIN2B, DMC1, GRM3, PTPN22, PLEC, BMP8A, VPS35, CHN2, GRID2IP, FIGN, TDG,
MTA2, HDAC5, FRS2, IGHV3-43D, GRIK2, GATA1, SMARCD1, UNCX, ITCH, RHOA, CDC42BPB, GCN1, HPCAL1, FXR1, SGK3, BMI1, EIF4G1, LGR5, NBEAL2, NGF, DOK5, ARL13B, HES6, PTPRF, MAPRE2,
SHISA9, PITRM1, SIL1, SMOC2, RHOD, VAV3, SDCBP, PPEF1, UBE2D4, PPP5D1P, PLBD2, PKP3, KIF26B, RHOBTB1, NOTCH3, UBE2L6, MET, SP140L, PDZK1, CBLB, SSTR2, ENAH, RAD51C, EPHA3, SYNJ1,
CETN3, HACE1, CDKN1A, NCKAP1, PSENEN, MDN1, UBE2S, DOCK4, SSC4D, PTPRN2, MSTN, GBP7, TCF7, RAB2B, LEFTY1, DHH, KIT, SHC2, PPP3CC, PPP4C, MRPL16, IGSF9B, CD4, ITGB6, GLI3,
LRRTM3, PKP4, PDZD11, WNT6, SH2D1B, ALAS2, KRAS, RPS27A, RAD51, ATP7A, SEMA5B, MMP2, PTK2B, PBRM1, RAD21L1, PPEF2, H2AZ1, ARVCF, CHKA, TLR4, KLF4, MED12, DAB2, EGF, RHOB,
FGFR1, CHGA, ABI2, ETS2, UBE2A, MAP3K15, RHBDL2, HMGB1, INPPL1, VASN, FGF10, ARHGEF28, YWHAG, TTC13, FKBP1C, TAF7L, RAB11FIP4, CHEK1, CLTA, SEPTIN5, ARL4C, MAG, MXRA5, RIPPLY3, PIP5K1A,
TSSK2, ZIC1, NEK2, VAV2, BPTF, ZNF140, ARHGAP35, MYL12A, WDTC1, ADAM17, KCNIP3, ATCAY, SNAI1, CTNND2, SPRED3, SEMA5A, EPHX1, ALG11, FMN2, REC8, ZNF362, UNC5C, NKX2-2, ERBB3, IGF2,
RAB14, PCDH11X, RAB11A, TPTE2, EPHA4, WTIP, NHERF2, CEP250, FRK, UBE2E2, ADAM10, UBE2O, RGS12, MITF, DCC, BMP8B, UBE2K, CDH3, DAAM2, RHOBTB2, LPP, PDZRN4, FZD7, PIGA, RHOF,
FKBP11, SEMA6D, PPM1D, ALG1L1P, LIMD1, WHRN, SEMA4A, FKBP5, FMN1, PAX3, TNS2, FGFR2, FKBP1B, DVL3, FOXA1, PLCH1, A1BG-AS1, RAB11B, RAC2, TNKS, NLGN3, ARL6, TRIP6, NTRK2, VDR,
INHBE, CAMK2D, ABLIM2, HSP90B1, SDC3, GCG, RHOC, PLCB3, MAP3K5, PALS1, IL2, CDH1, SPEN, FLT4, SIX3, RBFOX3, GABPA, TGFB3, DPY30, ELK1, DKK3, ACP1, DERL2, CTNNA1, BMP7,
MAP2K2, PTPRQ, RGS2, RGS14, ANKRD65, INPP5D, JAG2, RASA2, CSNK1A1, EPS15L1, TAMALIN, ETNK2, SOX9, GRAP2, PDPK1, PTPRB, FRAT2, FARSB, PTPN21, RND1, ABI3, SKP1, EZH2, SHANK2, RPS6KB1,
SRF, HSFX1, VEGFA, ITSN1, MAPRE3, AJUBA, DIP2C, LRIT3, MAP7D1, OS9, WNT11, KAT6A, ASCL2, CDKN2B, MAPK15, CNTN1, TIAM1, SEMA4G, APOA1, KCNIP1, PPP1CC, RUVBL2, MARK2, MMP7, SHC1,
HECTD1, PPM1G, ARL8B, MAGI2, PERP, CRK, UBE2D3, NLGN2, CYP19A1, RHEBL1, ARHGEF7, NEO1, MECOM, ITGB5, RTN4R, TRIB1, ARF3, STAT5B, RGS1, FAT1, DOK6, RIMS2, TNRC6C, GIT1, FOXO1,
PRRT3, FGFR4, PHLDA1, RAC3, WDR64, NOTCH4, PTPRR, GYS1, UBE2E3, CD8A, FMOD, WNT1, RAB4A, ERAS, NCAM1, MAPK7, DSTN, LRRTM4, CCNE1, RBM19, PCDH19, C8B, NLGN4X, LRP4, RGS18,
FLRT1, CFL2, KIDINS220, SLITRK6, CTNND1, SIK1, BTRC, EIF4G3, NGFR, SDK2, ARL5A, RYK, AP2S1, LDB1, KYNU, NR4A3, SYNJ2BP, GDF9, CDK8, PAX2, LRFN1, LTBR, NDP, MST1R, FGF8,
BCAR1, PVALB, RGS9, VRK3, CRYL1, CNKSR2, IL13, RGMB, IRS1, RPL10L, BIRC6, KAT2B, ZMAT4, PASK, PHLPP2, PPP2CA, ETNK1, SPRED1, RAP2C, PDGFRA, PTPRD, HUWE1, MEOX1, FRS3, DNAJC27,
KIFC2, DAB1, IFNG, DOK4, ZFYVE1, PTPN1, ANKRD44, MANEA, ANKRD60, LIPA, PATJ, ITGA9, TSSK4, IL10, NRP2, PLXNC1, NMRK2, WNT7A, ZNF529, PLXNB3, CBR1, PIDD1, RAP2A, ATP2B3, SIX6,
NEUROG3, ALG3, ANK3, UBR5, GNA12, NCK2, ABL1, FABP3, SOX10, FHDC1, FLT1, WNT10A, DUSP9, STAT4, CCND1, FZD2, ITGB7, NTNG1, NHERF1, SHC4, SFRP1, BMP10, TLR5, APH1A, ELF3,
YWHAZ, CCNG2, CLDN1, EPHA2, PARD3, GLI1, TNS1, ABI1, SOX2, TRRAP, ASB7, MAPK6, TAF7, RGS13, DDR1, ESPNL, PARD6B, ARL16, GIP, LIPM, PTPN20, MAP3K2, KCTD10, OLIG3, PTPRC,
LHX2, RHOV, FOXA2, SNX2, CD34, SMARCD3, SRR, ZNRF3, EPHB6, PPP1CA, NCK1, EPHB4, BMP3, GAPDH, NF1, NKX2-1, EFNB1, KDM6A, VAPB, GRB2, DYRK3, AFDN, PAIP1, TLR9, KIF1B,
HSPBP1, PIM2, TMEM47, LNX1, TNS4, GFAP, ATXN2L, EPO, ILKAP, CREB1, KIAA1614, RALB, DLK1, NECTIN4, RTN4RL2, DLG2, PXN, ARHGEF16, BGN, ATAD2B, ZBTB2, DLG1, USH1C, ATP2B1, LRRC4C,
CSF1R, FBXO10, NOG, PARP2, RELN, PTPN23, LRRTM1, RGS21, RTN4RL1, RAB39A, BMP2, PSEN1, HGS, MAPK13, ANKHD1, WNT2B, EDAR, LRCH4, RAB7A, GYS2, PPP2R5A, ARL15, ATF6, EP300, ZNF622,
KCNJ12, CDX2, RERGL, RND2, CLSTN3, NUMBL, FKBP9, DYNC1LI1, SLC11A1, POLR3E, PDZRN3, CRB3, KIF1A, SEMA3G, GRIN2A, OLFM4, PROM1, ROBO1, SYP, FOXF1, YWHAQ, HSPG2, PTPRU, PLCB2, UBE2E1,
STK40, ALX3, RHBDL3, RAC1, AP2A2, GRIK1, ALG2, FLRT3, PLCL2, ERBIN, EVL, DLX2, KIF11, SMARCD2, DNM1, STK11, ZSCAN22, ASH1L, CTDSPL, INPP5B, CROCC, PDP2, RIPPLY2, PAK5, HHEX,
RABL2B, GPM6A, PTPN18, DDR2, ANKAR, ISLR, BRD9, BBS9, CDC42, RTN1, EFNA5, NR5A1, MPP2, SETBP1, NIM1K, SPDEF, SCRIB, SOS1, ASPN, CASP3, EML4, EFNB2, AP2A1, PPTC7, DELE1,
NRXN2, GRIP2, MAGI3, MYCN, IPMK, FOXL1, ALB, PPP2CB, CTNNA3, WNT7B, DERL3, SYN1, FOXM1, MTOR, PARD3B, DYNC1LI2, BMP4, RGS17, IRS4, SEMA3E, NRG1, ZNF8, DIRAS2, MIB2, DNM3,
EPHA7, IGHV3-15, DLG3, GAS7, CSNK1G1, ISL2, SASH3, PLXNA1, DUSP15, CXCR4, KLHL8, IRS2, RIN1, ARF1, RBM15B, SH3PXD2B, CYP11A1, RGS4, DUSP8, CENPE, HES4, GRIN1, HOPX, HELZ2, IGF1,
ARF6, NOTCH2NLA, TSSK1B, RALA, ATP13A4, NTN1, RTN4, EXT2, UNC5A, TPTE, INHBA, ATF6B, ARHGEF26, FRMPD2, NUDT16, PARP1, UBE2W, PTPRM, SAMD5, KAT6B, SLIT2, SEMA4C, HGF, HNF4G, SOX4,
RASL11A, GDF15, SNAI2, ATOH1, ATP2B4, CTNNA2, ERLEC1, SPSB4, ABL2, ISYNA1, PTPN7, RHOQ, SEMA3F, AP2M1, CAMK2B, FBLN2, INHBC, DKK1, PTPRE, PTPRG, PKM, KAT2A, ZBTB4, MYSM1, PDGFRB,
MIB1, HOXB4, ANKDD1B, ELMO2, EGR1, PLCL1, MRPL48, CASKIN2, STYXL2, PIP4K2C, AR, SEMA7A, SYNPO2, PLXNA3, PLEKHA1, GBP6, UBE2D2, APH1B, MED12L, SLC71A2, UBE2C, TRIL, TP53, EPHA6, FN1,
NTF4, UGP2, DAAM1, UNC5B, LRRC17, RSPO1, AZI2, MMP9, VAX2, PTPN9, NRN1, MRAS, CLSTN1, LRRC3B, GRAP, PPP2R5C, UBE2T, ERBB4, WFDC1, PPM1K, RGS5, TNK2, PTPN6, ANKRD61, TFRC,
DYRK1A, MAPK3, ANKRD17, CSNK2A2, PDP1, TJP1, LRRTM2, RERE, INS-IGF2, ARL8A, CNTN2, ARL1, WNT9A, MPP3, RAP1B, ROBO4, KIF16B, ISL1, CDH18, PTPN5, SDC2, RGS3, YWHAE, GDF3, MAP2K5,
ZNF454, LRIG1, DLL4, PPM1F, RERG, CLSTN2, MAP2K1, INF2, VPREB1, PPM1B, EGFLAM, CDC42EP1, PIK3CA, RASL12, PLXNB2, CBL, GATA4, FOXD3, BRF1, PLXNA2, CDKN2A, PPP2R5B, PTPRS, RABL2A, XRCC3,
DSCAM, DERL1, SYNJ2, CDH6, SLIT1, LRIT1, FGFR3, RAB42, ARF4, TAF3, KIF26A, PPP2R5E, IGHV4-38-2, SMAD2, UBE2I, ATP1A4, PLXNA4, MAPK1, DCX, LRFN5, PDZD4, BCL9L, DUSP29, PRKAA1, RPL10,
HTR2C, EYS, SP140, CLTC, NKD1, DUSP4, CHN1, FZD6, KAT5, MTA1, WNT4, SEMA3A, PTPRN, UBE2J1, PPP1CB, PLCD1, PTPRZ1, LONRF2, ZFYVE19, TLR2, ARL3, CLTB, PPP1R16A, NTNG2, ARL17B,
FBN1, RBM15, NUMB, TIAM2, NETO1, MAPK11, ERBB2, WNT3, ZBTB18, ZIC2, VASP, ARL5B, CDX1, TSPYL2, TCF4, NEUROD1, SPRY1, STAM, FKBP14, PPM1L, PTPN12, UBE2D1, CHL1, CDK1, PJA1,
TNKS2, CPEB2, MYOG, HMGB2, ELAVL1, JAG1, PTEN, SNX24, INHBB, ZNF280B, NHERF4, RAB12, WASL, GATA6, EPS15, RBBP4, RPS3, ANKLE1, RNASEL, SEMA3B, ARHGEF4, PLCZ1, EPHA1, ALG1, AGO1,
TLX1, RHOJ, TCF7L2, PAX4, ARL11, CD44, YWHAB, H3-7, PTPN3, PLCG2, STAT3, BAZ1A, DOK2, CFL1, ITSN2, DLL1, TNK1, FGD5, DIP2B, SPRED2, SASH1, RHOT1, FMNL1, MANEAL, PP2D1,
SH2D1A, BDNF, LINGO1, NOTCH2, RAD51D, DIRAS3, SPON1, CNTN6, BCL6, EPHA8, RAP1A, DCN, PAK2, SHANK1, CERS1, EPHB1, CBLC, POU3F1, TSSK3, IHH, RASD2, GDF11, CTNNB1, CDC34, TUBD1,
FAT3, GDF2, MSI1, RUSF1, CDK12, EYA2, GLCE, DLG5, IGF2BP1, GREM1, S100A8, ALX4, SEMA6A, REM2, DYRK2, GIPR, FKBP7, RACK1, RHEB, VPS41, OPHN1, CXCL12, RAD21, DIRAS1, MYF5,
BAZ2A, AP2B1, ATP7B, SYT13, DOK7, RGS10, PRAME, HSP90AB1, PDZD7, PRTG, ITGB3, TGFB2, PLCD3, MYOD1, KIF18A, RASL10B, ANKEF1, CRB2, PLCE1, LRRN1, PAK1, DLG4, GPN2, LRBA, SP100,
GDF1
